# Nonmedullary thyroid carcinoma with or without cell oxyphilia

Organism: Homo sapiens
Source: Enrichr library Rare Diseases GeneRIF Gene Lists
Set type: genes associated with a disease
Resource: https://www.ncbi.nlm.nih.gov/gene/about-generif

Genes (107):
ACKR3, AKT1, ALK, APC, ATM, AURKA, BCL2, BIRC5, BRAF, CCDC6, CCND1, CD274, CDH1, CDKN1B, CDKN2A, CLIP2, CTNNB1, CXCL12, CXCR4, CYP24A1, DUSP6, EGFR, ENPP2, ERBB2, ESR1,
ESR2, ETV6, FAS, FN1, FOXE1, GSTM1, GSTP1, GSTT1, HABP2, HIF1A, HMGA2, HMGB1, HRAS, IGF1R, IL10, KIT, KRAS, KRT19, LEPR, LGALS3, MET, MIR146A, MIR146B, MIR21, MIR221,
MIR222, MIR451A, MKI67, MMP2, MMP9, MTOR, MUC1, NAT2, NCAM1, NCOA4, NFKB1, NKX2-1, NOTCH1, NRAS, NTRK1, NTRK3, PAX8, PDGFRA, PIK3CA, PLAU, PLAUR, PPARG, PTCSC3, PTEN, PTGS2,
PTTG1, RARB, RELA, RET, RUNX2, S100A4, SDHB, SDHD, SERPINB5, SHH, SLC26A4, SLC2A1, SLC5A5, SMAD4, SNAI1, SPP1, STAT3, TACSTD2, TERT, TG, TGFB1, THRA, THRB, TIMP1, TP53,
TPO, TSHR, TWIST1, VEGFA, VEGFC, XRCC1, XRCC3
